Organism: Caenorhabditis elegans
Source: WormEnrichr library GO Biological Process AutoRIF Predicted zscore
Set type: genes predicted for the term from their co-expression with genes already linked to it

Genes (182):
duxl-1 duo-2 tebp-1 aap-1 R04E5.9 F52C6.3 ekl-4 swsn-1 Y4C6B.1 elpc-4 R05D3.8 set-28 sys-1 F40C5.1 xpo-1 cdl-1 knl-2 lin-54 mdt-27 spdl-1 F52D10.2 C09G4.4 T07A5.7 bmk-1 Y54E5B.2
atg-18 hmg-1.2 sgo-1 snpc-4 bath-43 orc-4 epc-1 rpoa-49 VB0393L.2 teg-4 xnp-1 D1046.16 EEED8.15 H40L08.1 rbr-2 dpy-27 mafr-1 wrb-1 Y73B3A.3 plp-1 nrd-1 T28A11.22 asd-1 F54B11.5 B0205.1
cbpl-1 M142.8 spr-5 unc-59 nrde-1 hpr-9 fbxa-204 pig-1 hrpl-1 nst-1 nap-1 F31E3.6 pbrm-1 snpc-1.4 lsy-22 C44C10.10 Y54F10BM.13 adr-1 ZK484.3 F32D8.4 edc-4 hel-1 cdc-5L dcr-1 F54D5.5
dhhc-4 K04G7.1 T02E1.2 metl-5 C55A6.10 dscc-1 hst-6 Y59A8B.24 ztf-13 D2089.8 hrpa-1 gldr-2 W02B3.3 K01A11.3 ccep-97 fbxa-118 B0393.8 lin-65 his-72 F41B5.1 Y34D9A.3 riok-2 lido-9 smc-4 W05H9.2
zen-4 F27D9.4 pola-1 scc-1 mtm-1 dog-1 Y37H9A.5 attf-2 brf-1 Y42H9AR.4 scc-3 nyn-2 jmjd-2 elof-1 F28C10.3 ztf-8 hsf-2 sam-4 gfl-1 F20C5.6 vhl-1 lmd-2 lsy-2 M01E11.1 T07F8.1
sri-60 emb-30 him-1 rcq-5 fbxc-40 pot-1 apc-11 fbxa-153 bltp-2 W06A11.4 fcd-2 ZK945.4 K09F5.4 E02H1.1 nmat-2 ddb-1 mes-3 lnp-1 dnc-4 fbxa-205 C09E7.4 T25B9.8 pqn-21 ced-4 trpp-4
mbk-2 C16C8.21 paxt-1 smc-5 npp-4 C06E1.1 R05F9.9 dnc-1 jhdm-1 K06B9.4 atg-5 capg-1 chdp-1 M03D4.5 F30A10.9 gei-6 cyk-4 ZK381.63 swsn-7 Y69A2AR.28 cdk-7 ZK1127.5 lsy-12 brc-1 htz-1
jmjd-1.2 bir-1 tam-1 T28D9.11 pno-1 inx-2 ani-1

Gene set: rRNA catabolic process (GO:0016075)
